# aromatic amino acid family catabolic process (GO:0009074)

Organism: Caenorhabditis elegans
Source: WormEnrichr library GO Biological Process AutoRIF Predicted zscore
Set type: genes predicted for the term from their co-expression with genes already linked to it

Genes (200):
abts-3, acy-1, aex-3, apa-2, atgp-1, B0198.3, bam-2, bug-1, C02B10.3, C03H5.6, C26D10.6, C29H12.6, C34F6.10, cab-1, cah-6, ccb-1, cdh-1, cdka-1, cest-19, cfi-1, cha-1, che-12, che-3, che-7, cla-1,
clh-2, clip-1, cmk-1, cpna-5, ctbp-1, daf-3, daf-5, ddr-2, dep-1, dgk-1, dgk-3, dgk-5, DH11.5, dmsr-8, dop-5, dyc-1, dyn-1, eat-4, egl-10, egl-19, egl-2, egl-30, egl-8, exc-7, exp-2,
F10E7.9, F25F8.1, F28E10.1, F32B5.7, F54E4.3, F54G2.1, fmi-1, fmil-1, frm-3, frm-8, gar-2, gar-3, gbb-1, gbb-2, glb-25, glc-3, gogo-1, gpa-7, gpcp-1, H01G02.3, H10E21.5, H11E01.3, hif-1, hlb-1, ida-1,
ilcr-1, inx-1, jac-1, jip-1, jnk-1, jph-1, K05F1.6, K09F5.6, kcnl-1, kin-1, klc-2, kvs-3, lad-2, ldb-1, lev-10, lgc-39, lge-1, lin-14, lin-59, lron-14, madd-2, madd-4, magi-1, mapk-15, marc-5,
max-1, mec-1, mfsd-6, mig-39, mpz-1, ncam-1, ncx-4, nep-11, nep-21, nhr-1, nlr-1, nrsn-1, nrx-1, olrn-1, pag-3, pde-1, pitp-1, plc-1, pll-1, plx-2, prhg-1, ptl-1, ptp-1, ptp-3, ptr-5,
qui-1, rab-3, rbf-1, rgs-6, rhgf-1, rig-1, rig-3, rimb-1, rpm-1, rpy-1, sad-1, seb-3, shn-1, sipa-1, slo-1, sma-9, sol-1, spc-1, spv-1, stn-1, sul-2, sup-37, syd-1, syg-1, syg-2,
T28D6.4, T28D6.5, tag-180, tba-5, tbc-16, tom-1, tpa-1, trk-1, trp-2, twk-2, twk-39, tyra-3, ubc-17, unc-1, unc-10, unc-103, unc-104, unc-13, unc-14, unc-18, unc-2, unc-31, unc-33, unc-36, unc-41,
unc-43, unc-44, unc-53, unc-58, unc-64, unc-7, unc-70, unc-73, unc-77, unc-79, unc-80, unc-9, W03G11.4, W05H12.1, Y39G10AR.11, Y43F8C.3, Y54G2A.26, Y64G10A.7, Y67D8C.9, Y73F8A.5, zag-1, zfh-2, ZK265.7, ZK287.1, zoo-1
